# labyrinthine layer blood vessel development

Organism: Sus scrofa
Source: Gene Ontology annotations
Aspect: biological process
Evidence codes: IEA electronic annotation

The process whose specific outcome is the progression of a blood vessel of the labyrinthine layer of the placenta over time, from its formation to the mature structure. The embryonic vessels grow through the layer to come in close contact with the maternal blood supply.

Genes annotated directly (3):
- HES1 (hes family bHLH transcription factor 1): involved in, IEA
- HEY2 (hes related family bHLH transcription factor with YRPW motif 2): involved in, IEA
- TMED2 (transmembrane p24 trafficking protein 2): involved in, IEA

Identifier: GO:0060716
Parent terms: is a embryonic organ development; is a placenta blood vessel development; part of labyrinthine layer development
